Organism: Homo sapiens
Source: Enrichr library BioPlex 2017
Set type: proteins that physically interact with the named protein or belong to its complex
Resource: http://bioplex.hms.harvard.edu/

Genes (22):
- ACAD9 (acyl-CoA dehydrogenase family member 9)
- SYT12 (synaptotagmin 12)
- IGSF8 (immunoglobulin superfamily member 8)
- DNAJC13 (DnaJ heat shock protein family (Hsp40) member C13)
- TNFSF8 (TNF superfamily member 8)
- ANTXR1 (ANTXR cell adhesion molecule 1)
- EFEMP1 (EGF-like fibulin extracellular matrix protein 1)
- PREB (prolactin regulatory element binding)
- CSNK1E (casein kinase 1 epsilon)
- NEDD4L (NEDD4 like E3 ubiquitin protein ligase)
- FBLN1 (fibulin 1)
- MFAP4 (microfibril associated protein 4)
- MAN1A1 (mannosidase alpha class 1A member 1)
- SYNE4 (spectrin repeat containing nuclear envelope family member 4)
- SDC1 (syndecan 1)
- NEDD4 (NEDD4 E3 ubiquitin protein ligase)
- MIA2 (MIA SH3 domain ER export factor 2)
- C4A (complement C4A (Chido/Rodgers blood group))
- CDC50B (cell division cycle 50 P4-ATPase accessory subunit B)
- NDUFAF1 (NADH:ubiquinone oxidoreductase complex assembly factor 1)
- TNFSF9 (TNF superfamily member 9)
- SIGLECL1 (SIGLEC family like 1)

Gene set: OCLN
